Organism: Homo sapiens
Source: DisGeNET, all sources
Class: Disease or Syndrome

Score below 0.1, mostly text-mined (26):
- CD34 (CD34 molecule)
- CD9 (CD9 molecule)
- CCR5 (C-C motif chemokine receptor 5)
- CSF3 (colony stimulating factor 3)
- FUT1 (fucosyltransferase 1 (H blood group))
- IL2 (interleukin 2)
- IL2RA (interleukin 2 receptor subunit alpha)
- ISG20 (interferon stimulated exonuclease gene 20)
- ITGAE (integrin subunit alpha E)
- ITIH4 (inter-alpha-trypsin inhibitor heavy chain 4)
- PAPPA (pappalysin 1)
- S100B (S100 calcium binding protein B)
- CCL3L1 (C-C motif chemokine ligand 3 like 1)
- SLAMF1 (signaling lymphocytic activation molecule family member 1)
- PDLIM7 (PDZ and LIM domain 7)
- KLK4 (kallikrein related peptidase 4)
- TMED2 (transmembrane p24 trafficking protein 2)
- ADRM1 (ADRM1 26S proteasome ubiquitin receptor)
- TPPP (tubulin polymerization promoting protein)
- CHP1 (calcineurin like EF-hand protein 1)
- JPT1 (Jupiter microtubule associated homolog 1)
- DNAI7 (dynein axonemal intermediate chain 7)
- LAS1L (LAS1 like ribosome biogenesis factor)
- NRSN1 (neurensin 1)
- MIR15A (microRNA 15a)
- H3P19 (H3 histone pseudogene 19)

Disease: Asymptomatic human immunodeficiency virus infection
UMLS: C0343751
